Factor: SOX2 (SRY-box transcription factor 2) (part 2 of 7)
Species: Homo sapiens
Database: GTRD 20.06
Method: at least one ChIP-seq meta-cluster of the factor in the promoter, -1000 to +100 bp from the transcription start site

Bound genes, continued:
BRPF1, BRPF3, BRSK1, BRSK2, BRWD1, BSCL2, BSDC1, BSG, BSN-DT, BSND, BSPRY, BST1, BST2, BSX, BTAF1, BTBD1, BTBD10, BTBD16, BTBD17, BTBD18, BTBD19, BTBD2, BTBD3, BTBD6, BTBD7,
BTBD8, BTC, BTD, BTF3, BTF3L4, BTG1, BTG2, BTG2-DT, BTG3-AS1, BTK, BTN2A1, BTN2A2, BTN2A3P, BTN3A1, BTN3A2, BTNL12P, BTNL8, BTRC, BUB1, BUB1B, BUB3, BUD13, BUD13-DT, BUD23, BUD31,
BX255925.1, BX284668.6, BX322234.2, BX323046.1, BYSL, BZW1, BZW1-AS1, BZW2, C10orf120, C10orf143, C10orf53, C10orf67, C10orf67-AS1, C10orf88, C10orf88B, C10orf90, C10orf95-AS1, C11orf24, C11orf52, C11orf58, C11orf65, C11orf68, C11orf71, C11orf86, C11orf91,
C11orf98, C12orf42, C12orf43, C12orf56, C12orf57, C12orf60, C12orf75, C12orf76, C14orf119, C14orf39, C14orf93, C15orf40, C15orf62, C16orf46, C16orf78, C16orf82, C16orf89, C16orf95, C16orf95-DT, C17orf100, C17orf107, C17orf67, C17orf75, C18orf15, C18orf32,
C18orf54, C19orf25, C19orf38, C19orf44, C19orf47, C19orf48P, C19orf53, C19orf81, C19orf84, C19orf85, C1D, C1GALT1, C1GALT1C1, C1orf105, C1orf116, C1orf159, C1orf174, C1orf198, C1orf21, C1orf21-DT, C1orf220, C1orf226, C1orf232, C1orf35, C1orf50,
C1orf52, C1orf53, C1orf54, C1orf74, C1QB, C1QBP, C1QL4, C1QTNF2, C1QTNF3, C1QTNF4, C1QTNF6, C1QTNF9B, C1R, C1RL, C1RL-AS1, C20orf96, C21orf58, C21orf91, C21orf91-OT1, C22orf23, C22orf31, C22orf39, C22orf46P, C2CD2, C2CD2L,
C2CD3, C2CD4A, C2CD4D, C2CD5, C2orf15, C2orf42, C2orf68, C2orf76, C2orf80, C2orf92, C3orf36, C3orf38, C3orf49, C3orf70, C4orf33, C4orf36, C4orf46, C4orf51, C5, C5AR1, C5orf15, C5orf22, C5orf24, C5orf34, C5orf47,
C5orf58, C6orf120, C6orf132, C6orf141, C6orf47, C6orf52, C6orf58, C6orf62, C6orf89, C7orf25, C7orf33, C7orf57, C7orf78, C8G, C8orf33, C8orf34, C8orf44, C8orf48, C8orf76, C9, C9orf163, C9orf43, C9orf72, C9orf78, C9orf85,
CA11, CA12, CA13, CA14, CA2, CA5B, CA5BP1, CA6, CA8, CA9, CAAP1, CAB39, CAB39L, CABLES1, CABLES2, CABP1, CABP1-DT, CABYR, CACFD1, CACHD1, CACNA1A, CACNA1D, CACNA1G, CACNA1G-AS1, CACNA2D1,
CACNA2D3, CACNA2D4, CACNB1, CACNB3, CACNG2, CACNG7, CACTIN, CACTIN-AS1, CACUL1, CACYBP, CADM1, CADM2, CADM4, CADPS, CADPS2, CAGE1, CALB1, CALCOCO1, CALCOCO2, CALCP, CALCR, CALCRL, CALD1, CALHM3, CALHM5,
CALHM6, CALM1, CALM2, CALM3, CALML4, CALR, CALR3, CALU, CAMK1D, CAMK1G, CAMK2A, CAMK2D, CAMK2N1, CAMK2N2, CAMKK2, CAMKMT, CAMLG, CAMSAP1, CAMSAP2, CAMTA1, CAMTA2, CAND1, CANT1, CANX, CAP1,
CAP1P2, CAP2, CAP2P1, CAPG, CAPN1, CAPN1-AS1, CAPN10, CAPN10-DT, CAPN13, CAPN14, CAPN15, CAPN2, CAPN5, CAPN6, CAPN7, CAPN8, CAPNS1, CAPRIN1, CAPRIN2, CAPS2, CAPZA1, CAPZA2, CARD10, CARD14, CARD16,
CARD18, CARD19, CARD8, CARD8-AS1, CARF, CARHSP1, CARHSP1-DT, CARM1, CARNMT1, CARS1, CARS2, CASC11, CASC18, CASC2, CASC23, CASC3, CASC9, CASD1, CASK, CASKIN2, CASP1, CASP2, CASP3, CASP4, CASP5,
CASP6, CASP7, CASP8, CASP8AP2, CASP9, CAST, CASTOR1, CASTOR3P, CASZ1, CATIP, CATSPER2P1, CATSPER4, CATSPERB, CATSPERD, CATSPERG, CATSPERQ, CAV2, CAV2-DT, CAVIN2, CAVIN3, CBFB, CBLB, CBLC, CBLIF, CBLL1,
CBLL1-AS1, CBLN3, CBR3-AS1, CBR4, CBX1, CBX2, CBX3, CBX3P2, CBX4, CBX5, CBX7, CBX8, CBY1, CC2D1A, CC2D2A, CC2D2B, CCAR1, CCAR2, CCDC102B, CCDC107, CCDC112, CCDC116, CCDC117, CCDC12, CCDC121,
CCDC122, CCDC124, CCDC126, CCDC127, CCDC13, CCDC134, CCDC136, CCDC137, CCDC138, CCDC14, CCDC140, CCDC141, CCDC142, CCDC146, CCDC148, CCDC15, CCDC150, CCDC152, CCDC157, CCDC159, CCDC160, CCDC162P, CCDC163, CCDC167, CCDC169,
CCDC169-SOHLH2, CCDC171, CCDC174, CCDC175, CCDC179, CCDC18, CCDC180, CCDC183, CCDC184, CCDC186, CCDC190, CCDC191, CCDC192, CCDC198, CCDC22, CCDC25, CCDC27, CCDC28A, CCDC28A-AS1, CCDC28B, CCDC3, CCDC30, CCDC32, CCDC33, CCDC33-AS1,
CCDC34, CCDC38, CCDC40, CCDC42, CCDC43, CCDC47, CCDC50, CCDC51, CCDC59, CCDC6, CCDC60, CCDC61, CCDC62, CCDC66, CCDC7, CCDC71, CCDC71L, CCDC77, CCDC8, CCDC80, CCDC81, CCDC82, CCDC83, CCDC85C, CCDC86,
CCDC87, CCDC88A, CCDC88B, CCDC88C, CCDC88C-DT, CCDC9, CCDC90B, CCDC91, CCDC92, CCDC92B, CCDC93, CCDC97, CCDC9B, CCHCR1, CCL2, CCL23, CCL26, CCL3-AS1, CCM2, CCN1, CCN2, CCNA2, CCNB1, CCNB1IP1, CCNB2,
CCNB3, CCNC, CCND1, CCND2, CCND3, CCNDBP1, CCNE2, CCNF, CCNG1, CCNG2, CCNG2P1, CCNH, CCNI, CCNJ, CCNJL, CCNK, CCNL1, CCNL2, CCNT1, CCNT2, CCNY, CCNYL1, CCNYL7, CCP110, CCPG1,
CCR1, CCR3, CCR5, CCR7, CCS, CCSER1, CCT2, CCT3, CCT4, CCT5, CCT6A, CCT6B, CCT6P1, CCT7, CCT8, CCZ1B, CCZ1P1, CD101, CD101-AS1, CD109, CD109-AS1, CD200, CD24, CD244, CD2BP2,
CD300LB, CD300LD-AS1, CD300LG, CD320, CD36, CD37, CD3E, CD4, CD44, CD44-DT, CD46, CD55, CD58, CD59, CD63, CD68, CD72, CD81, CD82, CD83P1, CD9, CD96, CDA, CDADC1, CDC123,
CDC14A, CDC14B, CDC16, CDC20B, CDC23, CDC25A, CDC25B, CDC25C, CDC26, CDC37, CDC37L1, CDC37L1-DT, CDC40, CDC42BPA, CDC42EP1, CDC42EP2, CDC42EP3, CDC42EP4, CDC42SE1, CDC45, CDC50A, CDC50B, CDC5L, CDC6, CDC7,
CDC73, CDCA2, CDCA3, CDCA4, CDCA4P1, CDCA5, CDCA7, CDCA7L, CDCA8, CDH1, CDH10, CDH11, CDH12, CDH13-AS2, CDH18, CDH2, CDH20, CDH22, CDH26, CDH3, CDH4, CDH5, CDH6, CDH7, CDH8,
CDH9, CDHR2, CDHR3, CDIN1, CDIP1, CDIPT, CDIPTOSP, CDK1, CDK10, CDK11A, CDK11B, CDK12, CDK13, CDK15, CDK16, CDK17, CDK18, CDK19, CDK2, CDK20, CDK2AP1, CDK2AP2, CDK3, CDK4, CDK5,
CDK5R1, CDK5RAP1, CDK5RAP2, CDK5RAP3, CDK6, CDK6-AS1, CDK7, CDK8, CDK9, CDKAL1, CDKL1, CDKL3, CDKL4, CDKL5, CDKN1A, CDKN1B, CDKN1C, CDKN2AIP, CDKN2B, CDKN2C, CDKN2D, CDKN3, CDNF, CDO1, CDON,
CDPF1, CDR2, CDR2-DT, CDR2L, CDS1, CDS2, CDT1, CDV3, CDX1, CDX2, CDX4, CDYL, CEACAM1, CEACAM16-AS1, CEACAM19, CEACAM21, CEACAM22P, CEACAM7, CEBPG, CEBPZ, CEBPZOS, CECR2, CECR3, CEDORA, CEL,
CELF1, CELF2, CELF3, CELF4, CELSR1, CELSR3, CEMIP2, CEMP1, CENATAC, CENPA, CENPBD1P, CENPC, CENPCP1, CENPE, CENPF, CENPH, CENPI, CENPK, CENPL, CENPM, CENPN, CENPO, CENPP, CENPQ, CENPS,
CENPS-CORT, CENPT, CENPU, CENPW, CENPX, CEP104, CEP112, CEP120, CEP126, CEP128, CEP131, CEP135, CEP15, CEP152, CEP162, CEP164, CEP164P1, CEP170, CEP170B, CEP192, CEP20, CEP250, CEP290, CEP295, CEP295NL,
CEP350, CEP41, CEP44, CEP55, CEP57, CEP57L1, CEP63, CEP68, CEP70, CEP72, CEP76, CEP78, CEP83, CEP83-DT, CEP85, CEP89, CEP95, CEP97, CEPT1, CER1, CERKL, CERS3, CERS5, CERS6, CERT1,
CES2, CES3, CETN2, CETN3, CETN3-AS1, CFAP100, CFAP100-DT, CFAP107, CFAP119, CFAP126, CFAP141, CFAP144, CFAP184, CFAP20, CFAP20DC, CFAP210, CFAP251, CFAP276, CFAP298, CFAP298-TCP10L, CFAP36, CFAP410, CFAP418, CFAP43, CFAP44,
CFAP45, CFAP52, CFAP53, CFAP54, CFAP57, CFAP58, CFAP58-DT, CFAP61, CFAP65, CFAP65-AS1, CFAP68, CFAP69, CFAP69P1, CFAP70, CFAP73, CFAP91, CFAP92, CFAP95, CFAP95-DT, CFAP96, CFAP97, CFAP99, CFDP1, CFL1, CFL1P1,
CFL2, CFLAR, CFLAR-AS1, CFTR, CGB1, CGB2, CGGBP1, CGN, CGREF1, CGRRF1, CHAC1, CHAC2, CHAD, CHAF1A, CHAMP1, CHAT, CHCHD1, CHCHD10, CHCHD2, CHCHD3, CHCHD4, CHCHD5, CHCHD6, CHCHD7, CHCT1,
CHD1, CHD2, CHD3, CHD4, CHD6, CHD7, CHD8, CHD9, CHD9NB, CHEK1, CHEK2, CHERP, CHI3L2, CHIC2, CHID1, CHILL1, CHIT1, CHKA, CHKB, CHKB-CPT1B, CHKB-DT, CHLSN, CHML, CHMP1A, CHMP1B,
CHMP2A, CHMP3, CHMP4A, CHMP4B, CHMP4C, CHMP5, CHMP7, CHN1, CHN2, CHODL, CHP1, CHPT1, CHRAC1, CHRM1-AS1, CHRM3-AS2, CHRNA1, CHRNA2, CHRNA4, CHRNA5, CHRNA7, CHRNA9, CHRNB1, CHRNB2, CHRNB4, CHROMR,
CHST11, CHST12, CHST13, CHST14, CHST15, CHST3, CHST6, CHST9, CHSY1, CHTF18, CHTOP, CHUK, CIAO1, CIAO2A, CIAO2B, CIAO3, CIAPIN1, CIART, CIB1, CIB2, CIC, CIDECP1, CIITA, CILK1, CIMAP1B,
CIMAP3, CIMIP1, CIMIP2C, CIMIP5, CIMIP6, CIP2A, CIPC, CIRBP, CIRBP-AS1, CIRSR, CISD1, CISD2, CISD3, CISH, CISTR, CIT, CITED2, CITED4, CKAP2, CKAP2-DT, CKAP2L, CKAP5, CKB, CKLF, CKLF-CMTM1,
CKMT2-AS1, CKS1B, CKS2, CLASP1, CLASP2, CLASRP, CLCA3P, CLCA4, CLCC1, CLCF1, CLCN3, CLCN4, CLCN5, CLCN6, CLDN1, CLDN10-AS1, CLDN11, CLDN12, CLDN16, CLDN19, CLDN2, CLDN23, CLDN3, CLDN4, CLDN6,
CLDN7, CLDND1, CLEC16A, CLEC18B, CLEC1A, CLEC2B, CLEC2D, CLEC2L, CLEC4D, CLEC4GP1, CLEC4OP, CLEC7A, CLEC9A, CLGN, CLHC1, CLIC1, CLIC3, CLIC4, CLIC6, CLINT1, CLIP1, CLIP2, CLIP3, CLIP4, CLK1,
CLK2, CLK3, CLK4, CLMAT3, CLN3, CLN6, CLN8, CLN8-AS1, CLNS1A, CLP1, CLPB, CLPP, CLPSL2, CLPTM1, CLPTM1L, CLPX, CLRN1, CLRN3, CLSPN, CLSTN1, CLSTN2, CLSTN2-AS1, CLSTN3, CLTA, CLTB,
CLTC, CLTCL1, CLU, CLUH, CLUHP3, CLUL1, CLVS1, CLYBL, CLYBL-AS2, CMAS, CMBL, CMC1, CMC2, CMC4, CMIP, CMKLR1, CMKLR2, CMPK1, CMPK1P2, CMTM3, CMTM5, CMTM6, CMTM7, CMTM8, CMTR2,
CNBD2, CNBP, CNDP2, CNEP1R1, CNGA4, CNGB3, CNIH1, CNIH2, CNIH3, CNIH4, CNKSR1, CNKSR3, CNN1, CNN2, CNN2P6, CNN3, CNNM2, CNNM3, CNNM4, CNOT1, CNOT10, CNOT11, CNOT12, CNOT2, CNOT3,
CNOT4, CNOT6, CNOT6L, CNOT7, CNOT8, CNOT9, CNP, CNPY2, CNPY3, CNPY4, CNR1, CNR2, CNST, CNTD1, CNTFR-AS1, CNTN1, CNTN2, CNTN3, CNTN4, CNTN6, CNTNAP2, CNTNAP5, CNTNAP5-DT, CNTRL, CNTROB,
COA1, COA3, COA4, COA5, COA6, COA6-AS1, COA7, COA8, COASY, COBLL1, COCH, COG1, COG2, COG3, COG4, COG5, COG6, COG7, COG8, COIL, COL12A1, COL14A1, COL15A1, COL16A1, COL17A1,
COL1A1, COL24A1, COL26A1, COL27A1, COL2A1, COL4A5, COL4A6, COL5A2, COL6A1, COL6A3, COL6A5, COL9A1, COL9A2, COL9A3, COLGALT1, COLGALT2, COMMD1, COMMD10, COMMD2, COMMD3, COMMD3-BMI1, COMMD4, COMMD6, COMMD7, COMMD8,
COMMD9, COMTD1, COP1, COPA, COPB1, COPB2, COPB2-DT, COPE, COPG1, COPG2, COPS2, COPS3, COPS4, COPS5, COPS7A, COPS7B, COPS8, COPS8-DT, COPS9, COPZ1, COQ10A, COQ10B, COQ3, COQ4, COQ5,
COQ6, COQ7, COQ7-DT, COQ8A, COQ8B, COQ9, CORIN-AS1, CORO1A, CORO1C, CORO2A, CORO2B, CORO6, CORO7, CORO7-PAM16, COTL1, COX10, COX10-DT, COX11, COX14, COX15, COX16, COX17, COX18, COX19, COX20,
COX4I1, COX5B, COX5BP2, COX6A1, COX6B1, COX6C, COX6CP7, COX7A2, COX7A2L, COX7B, COX7C, COX8A, COX8CP1, COXFA4, CP, CPA5, CPAP, CPB2-AS1, CPE, CPEB1, CPEB2, CPEB2-DT, CPEB3, CPEB4, CPED1,
CPLX2, CPM, CPN2, CPNE1, CPNE2, CPNE3, CPNE4, CPNE8, CPNE9, CPOX, CPPED1, CPQ, CPS1, CPSF1, CPSF2, CPSF3, CPSF4, CPSF4L, CPSF6, CPSF7, CPT1A, CPT2, CPVL, CR1, CR2,
CRABP2, CRACD, CRACDL, CRACR2A, CRACR2B, CRADD, CRAMP1, CRAT, CRB1, CRB3, CRBN, CRCP, CREB1, CREB3, CREB3L1, CREB3L2, CREB3L4, CREB5, CREBBP, CREBL2, CREBRF, CREBZF, CREG1, CRELD1, CRELD2,
CREM, CRHR2, CRIP2, CRIP3, CRIPT, CRIPTO, CRIPTO3, CRISP2, CRISPLD1, CRISPLD2, CRK, CRKL, CRLS1, CRMP1, CRNKL1, CROCC, CROCC2, CROCCP2, CROCCP3, CROT, CRPPA, CRTC1, CRTC2, CRTC3, CRTC3-AS1,
CRX, CRY1, CRY2, CRYAB, CRYBA1, CRYBA2, CRYBB2P1, CRYBG1, CRYGD, CRYGEP, CRYGS, CRYL1, CRYZ, CRYZL1, CS, CSAD, CSDE1, CSE1L, CSE1L-DT, CSF1, CSF1R, CSF3, CSGALNACT1, CSGALNACT2, CSGALNACT2-DT,
CSHL1, CSKMT, CSMD1, CSMD2, CSMD2-AS1, CSMD3, CSNK1A1, CSNK1D, CSNK1E, CSNK1G1, CSNK1G2, CSNK1G3, CSNK2A1, CSNK2B, CSP2, CSPP1, CSRNP1, CSRNP2, CSRNP3, CSRP1, CSRP1-AS1, CSRP2, CST2, CST9, CSTA,
CSTB, CSTBP1, CSTF1, CSTF2T, CSTF3, CSTF3-DT, CSTPP1, CT75, CTAGE10P, CTB-30L5.1, CTBP1, CTBP1-AS, CTBP1-DT, CTBP2, CTCF, CTDNEP1, CTDP1, CTDSP1, CTDSP2, CTDSPL, CTDSPL2, CTF2P, CTH, CTHRC1, CTIF,
CTLA4, CTNNA1, CTNNA1-AS1, CTNNA2, CTNNA3, CTNNB1, CTNNBIP1, CTNNBL1, CTNND1, CTNND2, CTNS, CTPS2, CTR9, CTSA, CTSB, CTSC, CTSH, CTSV, CTTN, CTTNBP2, CTTNBP2NL, CTU1, CTXN3, CTXND1, CUEDC1,
CUEDC2, CUL1, CUL2, CUL3, CUL4A, CUL4B, CUL5, CUL7, CUPIN1P, CUTA, CUTALP, CUTC, CUX1, CUZD1, CWC15, CWC22, CWC25, CWC27, CWF19L1, CWF19L2, CX3CL1, CXADR, CXCL14, CXCL16, CXCL5,
CXCR4, CXXC1, CXXC4, CXXC5, CYB561, CYB561A3, CYB561D1, CYB561D2, CYB5A, CYB5B, CYB5D1, CYB5D2, CYB5R2, CYB5R4, CYB5R5, CYBC1, CYC1, CYCS, CYCSP5, CYFIP1, CYFIP2, CYGB, CYKILR, CYLD, CYLD-AS1,
CYP11A1, CYP1B1, CYP1B1-AS1, CYP20A1, CYP24A1, CYP26B1, CYP27A1, CYP27C1, CYP2AB1P, CYP2C8, CYP2E1, CYP2R1, CYP2U1, CYP39A1, CYP3A7, CYP4B1, CYP4F11, CYP4V2, CYP51A1, CYP51A1-AS1, CYREN, CYRIA, CYRIB, CYSTM1, CYTH1,
CYTH2, CYTIP, CZIB, CZIB-DT, D21S2088E, DAAM1, DAAM2-AS1, DAB1, DAB1-AS1, DAB2, DAB2IP, DACH1, DACH2, DACT1, DACT3, DACT3-AS1, DAD1, DAG1, DAGLB, DALRD3, DANCR, DAND5, DANT2, DAOA, DAP-DT,
DAP3, DAPK1, DAPK2, DAPK3, DAPL1, DARS1-AS1, DARS2, DAW1, DAXX, DAZAP1, DAZAP2, DAZL, DBF4, DBF4B, DBF4P3, DBI, DBIL5P, DBN1, DBNDD1, DBNDD2, DBNL, DBP, DBR1, DBT, DBX2,
DCAF1, DCAF10, DCAF11, DCAF12, DCAF13, DCAF15, DCAF16, DCAF17, DCAF4, DCAF5, DCAF6, DCAF7, DCAF8, DCAF8-DT, DCAKD, DCBLD2, DCC, DCDC1, DCDC2C, DCHS2, DCK, DCLK1, DCLRE1A, DCLRE1B, DCLRE1C,
DCN, DCP1A, DCP1B, DCP2, DCPH1, DCT, DCTN1, DCTN1-AS1, DCTN2, DCTN3, DCTN4, DCTN5, DCTN6, DCTN6-DT, DCTPP1, DCUN1D2, DCUN1D3, DCUN1D4, DCUN1D5, DCX, DCXR, DCXR-DT, DDA1, DDAH1, DDAH2,
DDB1, DDB2, DDC-AS1, DDHD1, DDHD1-DT, DDHD2, DDIAS, DDIT3, DDIT4, DDOST, DDR1, DDRGK1, DDTP1, DDX1, DDX10, DDX11, DDX11-AS1, DDX17, DDX18, DDX19B, DDX21, DDX23, DDX24, DDX25, DDX27,
DDX31, DDX39A, DDX39B, DDX39B-AS1, DDX3X, DDX41, DDX42, DDX46, DDX47, DDX49, DDX5, DDX50, DDX51, DDX54, DDX55, DDX56, DDX59, DDX59-AS1, DDX6, DDX60, DDX60L, DEAF1, DECR1, DECR2, DEDD,
DEDD2, DEFB121, DEK, DELE1, DELEC1, DENND11, DENND1A, DENND1B, DENND1C, DENND2B, DENND3, DENND3-AS1, DENND4A, DENND4B, DENND4C, DENND5B-AS1, DENND6A, DENND6A-DT, DENR, DEPDC1-AS1, DEPDC1-AS2, DEPDC1B, DEPDC4, DEPDC5, DEPDC7,
DEPP1, DEPTOR, DERA, DERL1, DERL2, DERL3, DESI1, DESI2, DET1, DEUP1, DEXI, DFFA, DFFB, DGAT1, DGAT2, DGAT2-DT, DGCR2, DGCR6L, DGCR8, DGKA, DGKB, DGKD, DGKE, DGKG, DGKH,
DGKI, DGKZ, DGLUCY, DGUOK, DGUOK-AS1, DHCR7, DHCR7-DT, DHDDS, DHDH, DHFR2, DHODH, DHPS, DHRS1, DHRS11, DHRS12, DHRS13, DHRS3, DHRS4, DHRS4-AS1, DHRS4L1, DHRS4L2, DHRS9, DHTKD1, DHX15, DHX16,
DHX32, DHX33, DHX34, DHX35, DHX36, DHX37, DHX38, DHX57, DHX58, DHX8, DHX9, DIABLO, DIAPH1, DIAPH1-AS1, DIAPH3, DICER1, DICER1-AS1, DIDO1, DIMT1, DIMT1P1, DIO1, DIO2, DIP2A, DIP2B, DIP2C,
DIPK1A, DIPK1B, DIPK2A, DIRAS2, DIRAS3, DIRC3, DIS3, DIS3L, DIS3L-AS1, DIS3L2, DISC1, DISC1-IT1, DISP1, DISP2, DISP3, DIXDC1, DKC1, DKFZP434A062, DKK1, DKK2, DKK3, DKK4, DKKL1, DLAT, DLC1,
DLD, DLEC1, DLEU2, DLEU7-AS1, DLG1, DLG2, DLG3, DLG4, DLG5, DLGAP1, DLGAP1-AS6, DLGAP2, DLGAP2-AS1, DLGAP5, DLL1, DLL3, DLL4, DLST, DLX1, DLX2, DLX2-DT, DLX3, DLX4, DLX5, DLX6,
DMAC2, DMAC2L, DMAP1, DMD, DMGDH, DMP1-AS1, DMPK, DMRT1, DMRT2, DMRTA1, DMRTA2, DMTF1, DMTF1-AS1, DMTN, DMWD, DMXL1, DMXL2, DNA2, DNAAF1, DNAAF10, DNAAF11, DNAAF19, DNAAF3, DNAAF4, DNAAF4-CCPG1,
DNAAF5, DNAAF6, DNAAF8, DNAH1, DNAH12, DNAH14, DNAH2, DNAH5, DNAH6, DNAH9, DNAI1, DNAI4, DNAI7, DNAJA1, DNAJA2, DNAJA2-DT, DNAJA3, DNAJB1, DNAJB11, DNAJB12, DNAJB13, DNAJB14, DNAJB2, DNAJB4, DNAJB5,
DNAJB5-DT, DNAJB6, DNAJB9, DNAJC1, DNAJC10, DNAJC11, DNAJC12, DNAJC13, DNAJC14, DNAJC16, DNAJC17, DNAJC18, DNAJC19, DNAJC2, DNAJC21, DNAJC22, DNAJC24, DNAJC25, DNAJC25-GNG10, DNAJC27, DNAJC27-AS1, DNAJC28, DNAJC3, DNAJC3-DT, DNAJC30,
DNAJC4, DNAJC7, DNAJC8, DNAJC9, DNAJC9-AS1, DNAL1, DNAL4, DNALI1, DNASE1, DNASE2, DNM1L, DNM2, DNM3, DNMBP, DNMT1, DNMT3A, DNMT3B, DNPEP, DNPEP-AS1, DNTTIP1, DNTTIP2, DOC2A, DOCK10, DOCK2, DOCK4,
DOCK5, DOCK7, DOCK7-DT, DOCK8, DOCK9, DOHH, DOK1, DOK4, DOK6, DOK7, DOLK, DOLPP1, DONSON, DOP1A, DOP1B, DORIP1, DOT1L, DPAGT1, DPCD, DPEP1, DPF1, DPF2, DPF3, DPH1, DPH2,
DPH3, DPH5, DPH5-DT, DPH6, DPH6-DT, DPH7, DPM1, DPM2, DPM3, DPP10, DPP3, DPP4, DPP8, DPP9, DPP9-AS1, DPPA2, DPPA4, DPRXP3, DPY19L1, DPY19L3, DPY19L3-DT, DPY19L4, DPY30, DPYD-AS2, DPYS,
DPYSL2, DPYSL3, DPYSL5, DQX1, DR1, DRAM1, DRAM1-AS1, DRAM2, DRAP1, DRAXIN, DRC1, DRC10, DRC12, DRC3, DRC4, DRC8, DRC9, DRD3, DRG1, DRG2, DROSHA, DSC2, DSCAML1, DSCC1, DSCR9,
DSE, DSN1, DST, DSTN, DSTYK, DTD1, DTD1-AS1, DTD2, DTHD1, DTL, DTNA, DTNBP1, DTWD1, DTWD2, DTX1, DTX4, DUS1L, DUS2, DUS3L, DUSP1, DUSP10, DUSP11, DUSP12, DUSP14, DUSP16,
DUSP18, DUSP19, DUSP2, DUSP22, DUSP23, DUSP26, DUSP3, DUSP4, DUSP5, DUSP6, DUSP7, DUT, DUT-AS1, DUTP3, DUX4L18, DVL2, DVL3, DXO, DYDC1, DYM, DYNC1I1, DYNC1I2, DYNC1LI1, DYNC1LI2, DYNC1LI2-DT,
DYNC2H1, DYNC2I1, DYNC2I2, DYNC2LI1, DYNLL1, DYNLL2, DYNLL2-DT, DYNLRB2, DYNLT1, DYNLT2, DYNLT2B, DYNLT3, DYNLT4, DYRK1A, DYRK1B, DYRK2, DYRK3, DYRK3-AS1, DYRK4, DZANK1, DZIP1L, DZIP3, E2F1, E2F3, E2F4,
E2F5, E2F6, E2F7, E2F8, E4F1, EAF2, EAPP, EARS2, EBAG9, EBF1, EBF2, EBF4, EBI3, EBLN3P, EBNA1BP2, EBPL, ECD, ECE1, ECE2, ECEL1, ECEL1P2, ECH1, ECHDC1, ECHDC2, ECHS1,
ECI1, ECI2, ECI2-DT, ECM2, ECSCR, ECSIT, ECT2, ECT2L, EDA, EDA2R, EDC3, EDEM1, EDEM2, EDEM3, EDF1, EDIL3, EDIL3-DT, EDN1, EDNRA, EDNRB, EDRF1, EDRF1-DT, EEA1, EED, EEF1A1,
EEF1A1P23, EEF1A1P25, EEF1A1P28, EEF1A1P35, EEF1AKMT1, EEF1AKMT2, EEF1AKMT3, EEF1B2, EEF1D, EEF1DP5, EEF1DP6, EEF1E1, EEF1G, EEF2, EEF2K, EEF2KMT, EEFSEC, EEIG1, EEIG2, EEPD1, EFCAB10, EFCAB11, EFCAB12, EFCAB13, EFCAB14,
EFCAB5, EFCAB6, EFCAB6-DT, EFCAB7, EFCAB8, EFEMP1, EFEMP2, EFHB, EFHC1, EFHD1, EFNA1, EFNA3, EFNA4, EFNA4-EFNA3, EFNA5, EFNB1, EFNB2, EFNB3, EFR3B, EFTUD2, EGF, EGFL8, EGFLAM, EGFR, EGFR-AS1,
EGILA, EGLN1, EGLN2, EGLN3, EGR1, EGR2, EGR3, EGR4, EHBP1, EHD1, EHD3, EHD4, EHD4-AS1, EHF, EHHADH, EHMT1, EHMT2, EI24, EID1, EID2B, EID3, EIF1, EIF1AD, EIF1AX, EIF1B,
EIF2A, EIF2AK1, EIF2AK3, EIF2AK3-AS1, EIF2AK3-DT, EIF2AK4, EIF2B1, EIF2B2, EIF2B3, EIF2B4, EIF2B5, EIF2D, EIF2S1, EIF2S2, EIF2S3, EIF3A, EIF3B, EIF3D, EIF3E, EIF3F, EIF3FP3, EIF3G, EIF3H, EIF3I, EIF3K,
EIF3L, EIF3M, EIF4A1, EIF4A2, EIF4A3, EIF4B, EIF4E, EIF4E2, EIF4E3, EIF4EBP3, EIF4ENIF1, EIF4G1, EIF4G2, EIF4G3, EIF4H, EIF5, EIF5A, EIF5A2, EIF5B, EIF6, EIPR1, ELAC1, ELAC2, ELANE, ELAPOR1,
ELAPOR2, ELAVL1, ELAVL2, ELAVL3, ELF1, ELF2, ELF3, ELK1, ELK3, ELK4, ELL, ELL2, ELL3, ELMO1, ELMO2, ELMOD1, ELMOD2, ELMOD3, ELN, ELOA2, ELOC, ELOCP18, ELOF1, ELOVL3, ELOVL4,
ELOVL5, ELOVL6, ELOVL7, ELP1, ELP2, ELP3, ELP4, ELP4-AS1, ELP5, ELP6, EMC1, EMC1-AS1, EMC10, EMC2, EMC3, EMC4, EMC6, EMC7, EMC8, EMC9, EMD, EME1, EME2, EMG1, EMG1-1,
EMILIN2, EML1, EML2, EML2-AS1, EML4, EML4-AS1, EML6, EMP1, EMP2, EMSY, EMSY-DT, EMX1, EMX2, EMX2OS, EN2-DT, ENAH, ENAM, ENC1, ENDOG, ENDOU, ENDOV, ENG, ENGASE, ENHO, ENKD1,
ENKUR, ENO1, ENO1-AS1, ENO3, ENOPH1, ENOSF1, ENOX2, ENPP1, ENPP2, ENPP3, ENPP4, ENPP5, ENPP7P10, ENSA, ENSG00000004866, ENSG00000064489, ENSG00000100101, ENSG00000103832, ENSG00000105793, ENSG00000111671, ENSG00000111780, ENSG00000111850, ENSG00000115239, ENSG00000116957, ENSG00000119812,
ENSG00000120341, ENSG00000120709, ENSG00000124224, ENSG00000124593, ENSG00000126861, ENSG00000130703, ENSG00000131982, ENSG00000133808, ENSG00000133961, ENSG00000137843, ENSG00000139323, ENSG00000140650, ENSG00000141979, ENSG00000144455, ENSG00000144785, ENSG00000145075, ENSG00000145391, ENSG00000145979, ENSG00000146147, ENSG00000149557, ENSG00000151067, ENSG00000151327, ENSG00000152926, ENSG00000156273, ENSG00000158169,
ENSG00000159216, ENSG00000159239, ENSG00000163156, ENSG00000163602, ENSG00000164053, ENSG00000164393, ENSG00000164616, ENSG00000166104, ENSG00000166272, ENSG00000166848, ENSG00000167774, ENSG00000167807, ENSG00000168852, ENSG00000169093, ENSG00000170919, ENSG00000171570, ENSG00000174840, ENSG00000175841, ENSG00000176124, ENSG00000176654, ENSG00000176700, ENSG00000176912, ENSG00000176933, ENSG00000177337, ENSG00000177738,
ENSG00000177822, ENSG00000178636, ENSG00000179038, ENSG00000179082, ENSG00000179141, ENSG00000179362, ENSG00000180071, ENSG00000180150, ENSG00000180385, ENSG00000180803, ENSG00000181135, ENSG00000181222, ENSG00000181705, ENSG00000182621, ENSG00000183308, ENSG00000184012, ENSG00000184220, ENSG00000185168, ENSG00000185960, ENSG00000186184, ENSG00000186301, ENSG00000186369, ENSG00000186448, ENSG00000186493, ENSG00000186854,
ENSG00000187534, ENSG00000187695, ENSG00000187812, ENSG00000188002, ENSG00000188223, ENSG00000188280, ENSG00000188365, ENSG00000188707, ENSG00000188765, ENSG00000196096, ENSG00000196295, ENSG00000196605, ENSG00000196741, ENSG00000196826, ENSG00000196951, ENSG00000197099, ENSG00000197182, ENSG00000197185, ENSG00000197445, ENSG00000197536, ENSG00000197692, ENSG00000197912, ENSG00000197943, ENSG00000198948, ENSG00000200084,
ENSG00000200895, ENSG00000201581, ENSG00000202360, ENSG00000203413, ENSG00000203435, ENSG00000203441, ENSG00000203497, ENSG00000203546, ENSG00000203616, ENSG00000203706, ENSG00000203761, ENSG00000203804, ENSG00000204055, ENSG00000204060, ENSG00000204121, ENSG00000204422, ENSG00000204528, ENSG00000204529, ENSG00000204670, ENSG00000204685, ENSG00000204709, ENSG00000204791, ENSG00000204860, ENSG00000205424, ENSG00000205433,
ENSG00000205464, ENSG00000205534, ENSG00000205622, ENSG00000205682, ENSG00000205794, ENSG00000205971, ENSG00000206120, ENSG00000206144, ENSG00000206145, ENSG00000206417, ENSG00000206828, ENSG00000207922, ENSG00000212127, ENSG00000212541, ENSG00000213014, ENSG00000213036, ENSG00000213076, ENSG00000213108, ENSG00000213133, ENSG00000213160, ENSG00000213204, ENSG00000213228, ENSG00000213297, ENSG00000213310, ENSG00000213376,
ENSG00000213560, ENSG00000213594, ENSG00000213604, ENSG00000213630, ENSG00000213770, ENSG00000213866, ENSG00000213877, ENSG00000213904, ENSG00000213981, ENSG00000213997, ENSG00000213999, ENSG00000214111, ENSG00000214145, ENSG00000214189, ENSG00000214288, ENSG00000214289, ENSG00000214301, ENSG00000214330, ENSG00000214347, ENSG00000214369, ENSG00000214433, ENSG00000214439, ENSG00000214772, ENSG00000214796, ENSG00000214826,
ENSG00000214900, ENSG00000214908, ENSG00000214999, ENSG00000215067, ENSG00000215154, ENSG00000215156, ENSG00000215158, ENSG00000215221, ENSG00000215283, ENSG00000215286, ENSG00000215296, ENSG00000215440, ENSG00000215486, ENSG00000215878, ENSG00000216331, ENSG00000216352, ENSG00000216360, ENSG00000216378, ENSG00000216621, ENSG00000216775, ENSG00000217801, ENSG00000218048, ENSG00000218672, ENSG00000218748, ENSG00000219284,
ENSG00000219375, ENSG00000219391, ENSG00000219666, ENSG00000219681, ENSG00000219993, ENSG00000220256, ENSG00000220347, ENSG00000220412, ENSG00000220739, ENSG00000221031, ENSG00000221406, ENSG00000221870, ENSG00000222974, ENSG00000223313, ENSG00000223398, ENSG00000223403, ENSG00000223428, ENSG00000223473, ENSG00000223478, ENSG00000223485, ENSG00000223503, ENSG00000223635, ENSG00000223646, ENSG00000223653, ENSG00000223725,
ENSG00000223734, ENSG00000223741, ENSG00000223745, ENSG00000223791, ENSG00000223797, ENSG00000223815, ENSG00000223984, ENSG00000224027, ENSG00000224032, ENSG00000224043, ENSG00000224082, ENSG00000224086, ENSG00000224093, ENSG00000224128, ENSG00000224149, ENSG00000224157, ENSG00000224167, ENSG00000224172, ENSG00000224238, ENSG00000224263, ENSG00000224311, ENSG00000224321, ENSG00000224358, ENSG00000224361, ENSG00000224366,
ENSG00000224388, ENSG00000224441, ENSG00000224448, ENSG00000224467, ENSG00000224479, ENSG00000224505, ENSG00000224547, ENSG00000224553, ENSG00000224555, ENSG00000224579, ENSG00000224614, ENSG00000224632, ENSG00000224637, ENSG00000224647, ENSG00000224669, ENSG00000224671, ENSG00000224689, ENSG00000224700, ENSG00000224713, ENSG00000224727, ENSG00000224786, ENSG00000224864, ENSG00000224896, ENSG00000224897, ENSG00000224988,
ENSG00000225039, ENSG00000225046, ENSG00000225156, ENSG00000225173, ENSG00000225205, ENSG00000225216, ENSG00000225297, ENSG00000225386, ENSG00000225387, ENSG00000225407, ENSG00000225416, ENSG00000225446, ENSG00000225447, ENSG00000225511, ENSG00000225513, ENSG00000225632, ENSG00000225640, ENSG00000225650, ENSG00000225675, ENSG00000225678, ENSG00000225715, ENSG00000225727, ENSG00000225746, ENSG00000225760, ENSG00000225807,
ENSG00000225813, ENSG00000225832, ENSG00000225857, ENSG00000225864, ENSG00000225885, ENSG00000225918, ENSG00000225928, ENSG00000225938, ENSG00000225969, ENSG00000225979, ENSG00000225981, ENSG00000226133, ENSG00000226149, ENSG00000226188, ENSG00000226229, ENSG00000226239, ENSG00000226261, ENSG00000226355, ENSG00000226389, ENSG00000226396, ENSG00000226412, ENSG00000226419, ENSG00000226445, ENSG00000226580, ENSG00000226641,
ENSG00000226668, ENSG00000226753, ENSG00000226756, ENSG00000226803, ENSG00000226819, ENSG00000226822, ENSG00000226853, ENSG00000226856, ENSG00000226864, ENSG00000226886, ENSG00000226912, ENSG00000226928, ENSG00000226965, ENSG00000226968, ENSG00000227028, ENSG00000227036, ENSG00000227110, ENSG00000227141, ENSG00000227163, ENSG00000227176, ENSG00000227177, ENSG00000227257, ENSG00000227307, ENSG00000227329, ENSG00000227383,
ENSG00000227398, ENSG00000227486, ENSG00000227492, ENSG00000227540, ENSG00000227556, ENSG00000227586, ENSG00000227671, ENSG00000227702, ENSG00000227775, ENSG00000227799, ENSG00000227813, ENSG00000227835, ENSG00000227838, ENSG00000227910, ENSG00000227946, ENSG00000228015, ENSG00000228027, ENSG00000228036, ENSG00000228044, ENSG00000228065, ENSG00000228082, ENSG00000228118, ENSG00000228143, ENSG00000228144, ENSG00000228174
